Organism: Schizosaccharomyces pombe
Source: PomBase single-locus phenotype annotations

Genes whose perturbation gives this phenotype (3):
- grx3 (CIA machinery monothiol glutaredoxin Grx3): grx3+ (wild_type, Overexpression, cell growth assay) PMID:16258244
- trr1 (thioredoxin reductase Trr1): trr1+ (wild_type, Overexpression, cell growth assay) PMID:15135546
- ggt2 (gamma-glutamyltranspeptidase Ggt2): ggt2+ (wild_type, Overexpression, cell growth assay) PMID:15920625

Phenotype: resistance to aluminium
An increased chemical resistance phenotype observed in the vegetative growth phase of the life cycle in which cells grow in the presence of a higher concentration of aluminium ions than normal.
Identifier: FYPO:0001517
Synonyms: resistance to aluminium cation; resistance to aluminium during vegetative growth; resistance to aluminium ions; resistance to aluminum; resistant to aluminium
Parent terms: is a increased resistance to chemical during vegetative growth
